Gene list: T61-Colon Female 2W
Species: Rattus norvegicus
Database: Enrichr library MoTrPAC 2023
Set type: genes responding to endurance training in rat tissues
Resource: https://motrpac-data.org/

Up-regulated or higher (7):
Si, Polr2h, Ptger1, Rps15al4, Smarcb1, Robo4, Gga2

Down-regulated or lower (30):
Acads, Cel, Clps, Atp1a1, Cela2a, Smim24, AC242859.3, Isx, Hsd3b2, Slc4a2, Ly6m, Aldh1l1, Slc6a8, Ctrl, Tm7sf3, Pnlip, Rnase1, Ca2, Cpb1, Cpa1, Slc25a3, Scin, Guca2a, LOC103689940, Ctrb1,
RF00100, Myo1a, Tmt1b, Dpep1, Prss1
